Organism: Mus musculus (genes given as human orthologs)
Source: Harmonizome dataset MPO Gene-Phenotype Associations
Set type: phenotype
Association: gene-phenotype associations from phenotyping studies of knockout mice
Measurement: association by various assays depending on phenotype

Genes (409):
GNAI2, IL33, STAT2, NOS3, BPIFA1, BCL3, IER3, IFT80, PDCD1LG2, IRF3, AHR, MX1, JAM3, JAK3, CD5L, SFTPD, CEBPE, CR2, OCA2, FCGR1A, UMOD, HMOX1, TNFRSF1B, CBY1, IL5RA,
RORC, ITGAM, SPIB, TLR1, TLR4, IL3, ABL1, IL12A, RGS16, BAZ1B, SPNS2, OLFM4, TRAF3IP3, APCS, CD1D, IL27, BATF2, IRF9, C1QA, BST2, PADI4, LTA, TLR3, TNFSF12, NOD2,
NLRX1, IGHM, UNC13D, CFTR, ATG16L1, DAAM2, ASGR1, NFATC2IP, ADPRH, BCL10, IFITM3, MARCHF5, TBK1, CRTAM, IL34, PIK3CG, JDP2, NOS2, CD40, IFNB1, SIGLEC1, SERPINE1, NFKBIA, SARM1, SLPI,
C5, HLA-DQB1, CD4, CDH1, GRN, CX3CR1, MAVS, APOE, TP73, SAMHD1, MMP8, CFD, STAT4, IL17RA, TRPV2, CXCR2, ITGB2, CCR2, CFAP36, IL23A, CD47, TLR9, MAP2K3, PIK3R1, CDKN2A,
GZMM, MYSM1, MYD88, RNASEL, GPR34, MYO7A, ADAR, ITGB7, FCMR, SPTA1, FPR1, CARD9, STARD13, RETREG3, CD274, SLAMF1, CD207, MARCO, NFKB1, DUSP1, AQP4, RIPK4, GPR15, ARHGEF2, HLA-G,
CIITA, PLEKHM2, NCR1, STAT1, UNC93B1, FHIT, PRF1, MUC5AC, TRPM2, CAV1, PYCARD, IL22, PLAU, GBP2, MAP3K14, STING1, KCNJ8, TRADD, PGLYRP1, CFB, HAMP, STAT6, REL, FAS, IL2,
KIT, GBP3, LRIG1, C5AR1, IRF4, FES, ITGAD, MPO, LEPR, IL13, MMP3, PTAFR, NCF4, ATF2, IL10RB, IL1B, ITK, CSF2, CYBB, GBA2, ANXA6, AIRE, IL12B, CTNNB1, IKBKE,
TPI1, IFNAR2, TBXT, SLC29A3, IL10, IRAK4, RELB, RHBDF2, B2M, DCLRE1A, AP3B1, SLCO2B1, RIGI, DTNBP1, PUS7L, C4A, IL9, WRN, MIGA2, LY96, MDN1, CAPG, CEBPB, IL27RA, BTK,
ITPKB, MBTPS1, GSK3A, IL4R, PEX3, SELE, PRNP, FOS, VSIG4, IFIH1, CYBC1, LBP, PILRA, CD44, DICER1, CBLIF, PML, RAG2, LIF, RAC2, IL25, FLT3, IFNGR2, XPR1, SAMD9L,
IL17RB, ST6GAL1, NCF1, SMPD1, SFN, ASH1L, TYK2, MMP9, IL22RA1, ADCYAP1R1, EIF2AK4, SFTPA1, TOM1L2, FLT3LG, CTSG, FGG, ILF3, TPSAB1, TLR2, IL17F, IFNE, RIPK2, CLEC6A, ELANE, IL4,
IL18, DAPP1, MSR1, IRF7, BCL2L12, FOXN1, IRF8, NR1H3, SELENOK, MUC5B, PLAUR, GBP5, KRT10, IFIT1B, GPC3, TIRAP, FCER1G, ANK1, CD36, HLA-E, RNASEH2B, ADH5, PTX3, IFNG, TREX1,
CXCR4, OTC, PSMB9, CGAS, TNFRSF1A, LGALS3, RASSF1, E2F4, IKZF1, IL31RA, CD70, ADAMTS13, SLAMF8, IL5, KPTN, MIF, IRF1, DHX58, PRMT2, CCL13, CUX1, PKLR, PSME3, SELP, KIF1C,
SDC1, CAMP, SLC11A1, CLEC10A, IFIT2, SPP1, PRKCE, HNRNPD, MMP10, CLEC7A, LCP1, CERS3, NCAPH, VWF, TBX21, FCN1, LTB, CCR6, CFH, DUSP3, ASTE1, IFNGR1, RASA4, RIF1, FBXO7,
IL10RA, TXK, IL6, SERPINB9, RAB27A, TRPV3, PON2, ASGR2, TLR5, TP63, PDLIM2, CLEC4D, TNF, CLEC4E, NCOA3, FUT2, ZBTB46, NFKB2, CHRNA3, CCR1, IFNAR1, DEFB1, LMNB2, PIGR, MAPKAPK2,
NLRC4, PIAS1, IL15, SLC16A2, HPS5, DUSP4, CD14, SERPINB1, KMT2E, PLCG2, AHNAK, CCR5, APOBEC3B, TICAM1, NR1H2, G6PC3, HLA-DMA, IL1R1, EBI3, CD40LG, SELENOP, CXCL10, CSF3, IL17A, CERK,
CSF2RB, BCL6, PLAC8, SH2D1A, CD8A, USP18, DLG2, NFE2, PPM1D, GSTA4, MIR155, JCHAIN, SCD, STX11, MST1R, IL6ST, FASLG, EIF2AK2, TYROBP, AICDA, MIER1, ITGAX, CYBA, AIM2, LYST,
C3, CLIC4, HSF1, GIT2, POU2AF1, LCN2, UBD, IL17RE, SLAMF6

Gene list: increased susceptibility to infection
Link: http://www.informatics.jax.org/searches/Phat.cgi?id=MP:0002406
